CRLF-CLCF1 complex
Mus musculus, Gene Ontology annotations

A heterodimeric protein complex that is composed of cardiotrophin-like cytokine factor 1 (product of the CLCF1 gene) and cytokine receptor-like factor 1 (product of the CRLF gene) and is secreted into the extracellular space. The CRLF-CLCF1 complex is a ligand for the ciliary neurotrophic factor (CNTF) receptor complex.

Identifier: GO:0097058
Parent terms: is a extracellular protein-containing complex
Aspect: cellular component
Evidence codes: IBA biological aspect of ancestor; IEA electronic annotation; ISO sequence orthology; ISS sequence or structural similarity; TAS traceable author statement

Genes annotated directly (2):
- Clcf1 (cardiotrophin-like cytokine factor 1): part of, TAS PMID:14523086; ISS; IBA; IEA; 1 more
- Crlf1 (cytokine receptor-like factor 1): part of, TAS PMID:14523086; IBA; IEA; ISO
